Organism: Saccharomyces cerevisiae S288C
Source: Gene Ontology annotations
Aspect: biological process
Evidence codes: IMP mutant phenotype; IPI physical interaction

Genes annotated directly (2):
- MDM30 (SCF ubiquitin ligase complex subunit MDM30): involved in, IMP PMID:19376128
- RSP5 (NEDD4 family E3 ubiquitin-protein ligase): involved in, IMP PMID:14608372; IPI with HPR1 PMID:15713680

Further genes annotated to more specific terms (1):
GLE2

GO term: regulation of mRNA export from nucleus
Any process that modulates the frequency, rate or extent of the directed movement of mRNA from the nucleus to the cytoplasm.
Identifier: GO:0010793
Parent terms: is a regulation of RNA export from nucleus; is a regulation of ribonucleoprotein complex localization
Regulates: regulates mRNA export from nucleus
Child terms with annotated genes: regulation of mRNA export from nucleus in response to heat stress (1)
